Organism: Homo sapiens
Source: Harmonizome dataset HMDB Metabolites of Enzymes
Set type: metabolite
Association: protein-metabolite associations by manual literature curation
Measurement: association by literature curation

Genes (34):
- APOA1 (apolipoprotein A1)
- APOA4 (apolipoprotein A4)
- APOA5 (apolipoprotein A5)
- APOB (apolipoprotein B)
- APOC3 (apolipoprotein C3)
- APOE (apolipoprotein E)
- CD36 (CD36 molecule (CD36 blood group))
- CEL (carboxyl ester lipase)
- CES1 (carboxylesterase 1)
- CETP (cholesteryl ester transfer protein)
- CPT1A (carnitine palmitoyltransferase 1A)
- CPT1B (carnitine palmitoyltransferase 1B)
- CPT2 (carnitine palmitoyltransferase 2)
- DGAT1 (diacylglycerol O-acyltransferase 1)
- DGAT2 (diacylglycerol O-acyltransferase 2)
- LIPA (lipase A, lysosomal acid type)
- LIPC (lipase C, hepatic type)
- LIPE (lipase E, hormone sensitive type)
- LIPF (lipase F, gastric type)
- LIPG (lipase G, endothelial type)
- LPL (lipoprotein lipase)
- MGLL (monoglyceride lipase)
- MOGAT1 (monoacylglycerol O-acyltransferase 1)
- MOGAT2 (monoacylglycerol O-acyltransferase 2)
- MOGAT3 (monoacylglycerol O-acyltransferase 3)
- MTTP (microsomal triglyceride transfer protein)
- P4HB (prolyl 4-hydroxylase subunit beta)
- PLB1 (phospholipase B1)
- PNLIP (pancreatic lipase)
- PNLIPRP1 (pancreatic lipase related protein 1)
- PNLIPRP2 (pancreatic lipase related protein 2 (gene/pseudogene))
- PNPLA3 (patatin like domain 3, 1-acylglycerol-3-phosphate O-acyltransferase)
- PNPLA4 (patatin like domain 4, phospholipase and triacylglycerol lipase)
- SLC27A1 (solute carrier family 27 member 1)

Gene set: TG(18:1(9Z)/20:1(11Z)/18:4(6Z,9Z,12Z,15Z))
Link: http://www.hmdb.ca/metabolites/HMDB49935
